Organism: Homo sapiens
Source: ChEA3 tissue library, liver
Content: genes co-expressed with the factor in samples of this tissue

Co-expressed genes (300):
AC254952.1, RP1-186E20.1, RP11-313I2.7, REXO1L2P, RPS3AP24, CYP2W1, LCE2C, SPZ1, OR4A11P, AL357140.1, AARS1P1, COL9A3, DEFB129, DUX4L25, PPP1R26P3, PRAMEF28P, CTD-2535P7.2, AC090774.2, SERPINB12, FXNP1, RP11-174C7.3, RP13-147D17.1, RP11-362I1.2, RBPJP2, RP11-548K12.8,
FAM90A13, CTC-260E6.12, KRTAP4-6, OR4G3P, DUX4L16, AGGF1P5, SPAG11A, CCNT2P1, FABP12P1, RP11-107P7.6, RP11-172C16.5, CST12P, PABPC1P13, GSTM3P1, NALF2, CT476828.20, AC003045.1, FAM231C, KRTAP3-1, SMYD5, KRT37, OR5AC4P, RP11-62C3.10, DEFB128, PGBD4P6,
AC018463.5, RP13-643D4.1, OR8K4P, RP11-895M11.2, OR8H1, KB-288A10.17, CRLF1, EPOP, TAS1R1, OR5BE1P, PABPC1P6, RP11-15D14.1, CTB-118P15.3, DDX27, RHBDF1P1, RP11-542E6.3, KLHL14, RP11-447G11.1, RPEP2, TMEM59L, RP11-146E13.5, SNX33P1, PPP1R26P5, RP11-265D19.7, SNRPB,
C20orf204, AC009299.4, USP17L11, NUCLEOLIN, CT476828.21, CT476828.5, PRPS1P1, OR5L2, AP000457.2, OR4A7P, ELOVL3, OR6K4P, OTX1, RALY, AP000351.13, FAM90A24, OR2T1, AIFM2, CDC27P1, RP13-24G8.2, ACTN4, EVPL, OR9K2, PRPF6, GAPDHP53,
TMCC1P1, ANO7, RP11-321E2.2, LMNB2, CCDC137, STK32C, OR2W4P, RPL12P25, AATF, AP000350.7, FDXR, DUX4L19, HMGA1, RP11-241I20.1, RP11-583F2.6, SBK3, GALR2, CDCA5, OR4P1P, RP11-227H4.1, OR2M1P, COL9A2, EBLN1, ELOCP2, COPS8P3,
HSP90AB1, DNAH17, PHB1P4, TOMM34, RP11-471G13.5, RPL27, ROCK1P1, FOXJ1, CCT7, ATIC, RP11-463J7.3, FAM111B, OR4A17P, RP11-23A22.1, RP11-782E2.2, ETV4, VGLL2, AC013467.1, PRMT1, ASPSCR1, RP11-12N13.2, SNX18P3, SPHK1, AE000660.4, GRK1,
ITPR3, PABPC1P12, CCDC86, NMNAT1P4, NME1, DHRS2, CCER1, KRTAP8-3P, GAMTP2, AF013593.1, RP4-591B8.3, SNX5, USP17L2, RP11-342F21.1, SEPTIN9, ARSH, RP11-365P13.6, NOL7, POU4F1, RP11-676B18.2, ADAM11, WDR46, FERMT1, RCOR2, HMX2,
SNRPGP16, RP11-432M8.5, TLX2, RP1-273P12.1, RP11-715I4.1, RPS27A, RP11-296A16.1, PYCR1, CEP131, SH2D5, SMPD4, ARL2BPP3, GPHA2, SNX25P1, RP11-241F15.7, ALYREF, SNRPD1, RP11-241F15.9, RP4-595K12.2, IPO4, AC006548.19, NF1P6, SLC35F2, TRMT6, NEDD8,
RP11-388G3.1, RP11-151H2.1, PCDHA1, OR14C36, RP11-315O8.1, IGKV3OR22-2, RPL7P34, RRP36, COPS6, BPIFB6, RP11-292I17.1, XPO5, TFB1M, CAMK2N2, TEAD4, CNP, SAPCD2, MTND4P33, CSPG5, DCTPP1, ZNF971P, BNIP3P11, PNKDP1, MAGEB4, FOXQ1,
EIF2S2, MRGBP, CACNG6, HM190170.1, FOXD4L4, SLX9, RP11-574M7.1, TK1, OR3A4P, NUDC, UQCC2, DGAT2L7P, SRY, CTB-60B18.17, MTND1P20, PCSK5, PFDN4, CTC-436K13.4, NPM2, HNRNPDP2, PPM1G, APOA2, MCM3, SPATA31A3, OR6C3,
NR5A1, GPRC5A, RP11-147B8.4, KRT77, ZIC2, OR11A1, PTCD2P1, RP11-1281K21.1, MRPL52, RPS10, RPL19, RPP21, PLA2G2E, SHISA8, ATAD3A, SLC2A8, RSL24D1P6, SAE1, DAPK1, ZNF890P, E2F1, CARS1P1, SP5, CLIC4P2, NPM3,
SNX18P27, EIF5B, OR5AZ1P, TMEM221, KB-1125A3.13, RP11-496I2.5, TMEM201, CATSPERQ, RP11-463C8.4, PCNA, SAC3D1, PLK1, OR9Q2, TTLL4, CTC-394G3.1, FBXO2, CACNA2D4, MGAT4D, LRRC72, RP11-107C16.2, OTOR, DNAJC7, CHMP4B, KRTAP3-4P, LRRC34P2

Transcription factor: OTP (orthopedia homeobox)
